Organism: Sus scrofa
Source: Gene Ontology annotations
Aspect: molecular function
Evidence codes: IBA biological aspect of ancestor; IEA electronic annotation; ISS sequence or structural similarity

Genes annotated directly (3):
- GGT5 (gamma-glutamyltransferase 5): enables, IEA
- GGT7 (gamma-glutamyltransferase 7): enables, IEA; IBA
- GGT1 (gamma-glutamyltransferase 1): enables, IEA; IBA; ISS; ISS PMID:20622017

GO term: glutathione gamma-glutamate hydrolase
Catalysis of the reaction: glutathione + H2O = L-cysteinylglycine + L-glutamate.
Identifier: GO:0036374
Synonyms: glutathione hydrolase activity
Parent terms: is a omega peptidase activity; is a threonine-type peptidase activity
